Organism: Homo sapiens
Source: Harmonizome dataset TISSUES Text-mining Tissue Protein Expression Evidence Scores
Set type: tissue
Association: protein-tissue associations from automated text-mining of biomedical literature
Measurement: association by text-mining

Genes (168):
TCEA1, S100A6, ODC1, CACYBP, HK1, TYMS, CTPS2, RNASEL, UCK1, UCKL1, NAV3, UCK2, DNAH8, CALM3, CALM2, CALM1, MAT2A, KCNK5, DHFR, DHODH, SMS, MAT1A, ANO10, SAT1, GAPDH,
GALP, SIAH1, TST, ALB, RNASEH2A, PFKM, GLS, CTPS1, CAT, OGA, FMNL3, PKLR, PLA2G4C, GLS2, USP15, RPS17, PKM, QTRT1, ADK, GLUD2, CASP3, OSBPL8, UPB1, PRPS1L1, REV3L,
RNMT, FTL, PARP1, SOD2, FTH1, PLA2G1B, CTH, UPP1, EIF2AK1, GLUD1, H1-4, ABHD14A, LRRC38, GPI, AMD1, ANO6, GRK4, NAGA, SLC25A16, DES, IFNB1, SLC6A6, GOT1L1, CIMIP1, PA2G4,
RPL19, VEGFA, EIF2S1, NME3, NME4, LIG1, RIN1, PFKP, ENTPD2, PFKL, PNPT1, H1-3, LIG4, SAG, MYLK, GAPDHS, SKP1, GLO1, H1-2, H1-0, ATP11A, BLM, PRPS2, APEH, CYB5A,
ANXA2, POR, ENPP3, LIG3, PRPS1, AMPD3, PPAT, CSN1S1, MPST, GSTA3, GSTA4, GSTA2, MPI, GSTA1, CASP2, BTG3, DECR1, ANXA5, SRM, AMPD2, RPS6, GPT2, H1-5, PTPN3, HPD,
ACSS2, ABCB1, H1-1, LDHAL6A, DYNLT1, H2AC20, NME2, IL24, H2AC18, H2AC19, KHDRBS3, PLA2G4A, GSR, AMPD1, RNPEP, S100A1, IL4I1, CAND2, ACO1, TARS1, PNP, LDHAL6B, MGAM, MDH2, SAMHD1,
DGCR8, MDH1, LGALS7, GPR176, PYGB, PYGL, MANBA, RRM2, UGP2, PYGM, SNRNP70, DMRTA1, DIO1, GFAP, DPAGT1, GPT, S100P, AIFM1

Set: ehrlich ascites carcinoma cell
Mouse cancer cell. (BRENDA Tissue and Enzyme Source Ontology, BTO_0000373)
